mTOR Signaling Activation by Fatty Acids and Glucose
Homo sapiens, Enrichr library Elsevier Pathway Collection

Set type: genes taking part in a curated pathway
Resource: http://www.transgene.ru/disease-pathways/

Genes (49):
- ABCC8 (ATP binding cassette subfamily C member 8)
- AKT1 (AKT serine/threonine kinase 1)
- AKT1S1 (AKT1 substrate 1)
- ALDOA (aldolase, fructose-bisphosphate A)
- ALDOB (aldolase, fructose-bisphosphate B)
- APOC2 (apolipoprotein C2)
- APOE (apolipoprotein E)
- ARF6 (ARF GTPase 6)
- DGKZ (diacylglycerol kinase zeta)
- EIF4E (eukaryotic translation initiation factor 4E)
- EIF4EBP1 (eukaryotic translation initiation factor 4E binding protein 1)
- GCK (glucokinase)
- GPAM (glycerol-3-phosphate acyltransferase, mitochondrial)
- GPAT3 (glycerol-3-phosphate acyltransferase 3)
- GPD1 (glycerol-3-phosphate dehydrogenase 1)
- GPD2 (glycerol-3-phosphate dehydrogenase 2)
- GPI (glucose-6-phosphate isomerase)
- INS (insulin)
- INSR (insulin receptor)
- IPMK (inositol polyphosphate multikinase)
- IRS2 (insulin receptor substrate 2)
- KCNJ11 (potassium inwardly rectifying channel subfamily J member 11)
- LPL (lipoprotein lipase)
- MLST8 (MTOR associated protein MLST8)
- MTOR (mechanistic target of rapamycin kinase)
- PDPK1 (3-phosphoinositide dependent protein kinase 1)
- PFKM (phosphofructokinase, muscle)
- PIH1D1 (PIH1 domain containing 1)
- PLD1 (phospholipase D1)
- PLD2 (phospholipase D2)
- RAC2 (Rac family small GTPase 2)
- RALA (RAS like proto-oncogene A)
- RALBP1 (ralA binding protein 1)
- RHEB (Ras homolog, mTORC1 binding)
- RPAP3 (RNA polymerase II associated protein 3)
- RPS6 (ribosomal protein S6)
- RPS6KB1 (ribosomal protein S6 kinase B1)
- RPTOR (regulatory associated protein of MTOR complex 1)
- RUVBL1 (RuvB like AAA ATPase 1)
- RUVBL2 (RuvB like AAA ATPase 2)
- SLC27A1 (solute carrier family 27 member 1)
- SLC2A1 (solute carrier family 2 member 1)
- SLC2A4 (solute carrier family 2 member 4)
- TELO2 (telomere maintenance 2)
- TPI1 (triosephosphate isomerase 1)
- TSC1 (TSC complex subunit 1)
- TSC2 (TSC complex subunit 2)
- TTI1 (TELO2 interacting protein 1)
- TTI2 (TELO2 interacting protein 2)
